# GOBP_PLATELET_DERIVED_GROWTH_FACTOR_RECEPTOR_BETA_SIGNALING_PATHWAY

Organism: Mus musculus
Source: MSigDB 2026.2.Mm, GO biological process

platelet-derived growth factor receptor-beta signaling pathway

Members (14):
Abl1 Clasp2 Glrx Hip1 Hip1r Lox Lrp1 Myocd Pdgfa Pdgfb Pdgfrb Ptpn1 Ptpn2 Src

Exact source: GO:0035791
